# necroptotic signaling pathway (GO:0097527)

Organism: Homo sapiens
Source: miEAA, GO Annotations indirect mature

microRNAs (58):
- hsa-miR-146a-5p
- hsa-miR-504-5p
- hsa-miR-26b-5p
- hsa-miR-362-3p
- hsa-miR-92a-1-5p
- hsa-miR-133b
- hsa-miR-143-3p
- hsa-miR-19b-3p
- hsa-miR-603
- hsa-miR-34a-5p
- hsa-miR-92b-3p
- hsa-miR-124-3p
- hsa-miR-106a-5p
- hsa-miR-3662
- hsa-miR-98-5p
- hsa-miR-23a-3p
- hsa-miR-24-3p
- hsa-miR-367-3p
- hsa-miR-320a-3p
- hsa-miR-92a-3p
- hsa-miR-149-5p
- hsa-miR-3163
- hsa-miR-548e-5p
- hsa-miR-196b-5p
- hsa-miR-128-3p
- hsa-miR-452-5p
- hsa-miR-18a-5p
- hsa-miR-539-3p
- hsa-miR-365b-3p
- hsa-miR-19a-3p
- hsa-miR-130a-3p
- hsa-miR-106b-5p
- hsa-miR-485-3p
- hsa-miR-4325
- hsa-miR-8485
- hsa-miR-21-3p
- hsa-miR-32-5p
- hsa-miR-125b-5p
- hsa-miR-363-3p
- hsa-miR-7-5p
- hsa-miR-5195-5p
- hsa-miR-1-3p
- hsa-miR-17-5p
- hsa-let-7e-5p
- hsa-miR-3941
- hsa-miR-329-3p
- hsa-miR-187-3p
- hsa-miR-137-3p
- hsa-miR-203a-3p
- hsa-miR-7849-3p
- hsa-miR-7703
- hsa-miR-155-5p
- hsa-miR-92a-2-5p
- hsa-miR-758-3p
- hsa-miR-15b-5p
- hsa-miR-25-3p
- hsa-miR-21-5p
- hsa-miR-365a-3p
